Cell type: Neural progenitor cell, Spinal cord
Species: Homo sapiens
Database: CellMarker 2.0
Cell Ontology: CL:0011020
Papers: Single-cell analysis reveals dynamic changes of neural cells in developing human spinal cord. EMBO reports 2021 (PMID 34605607)
Tissue: Spinal cord
Condition: normal

Marker genes (2):
- NES (nestin): experiment (PMID 34605607)
- SOX2 (SRY-box transcription factor 2): experiment (PMID 34605607)
